Organism: Rattus norvegicus
Source: miEAA, miRBase Seed family mature

microRNAs (1):
rno-miR-351-3p

microRNA set: GUCAAGA
